# acrodysostosis

Organism: Mus musculus
Source: Alliance of Genome Resources disease annotations
Evidence codes: IEA electronic annotation; TAS traceable author statement

A dysostosis that results in shortening of interphalangeal joints located in hand or located in foot along with mental deficiency.

Associated genes (2):
- Prkar1a (protein kinase, cAMP dependent regulatory, type I, alpha): implicated, TAS (Prkar1a<tm1.1Geno>) PMID:27589370 | implicated via orthology, IEA based on PRKAR1A (Hsa)
- Pde4d (phosphodiesterase 4D, cAMP specific): implicated via orthology, IEA based on PDE4D (Hsa)

Identifier: DOID:14669
Synonyms: acrodysplasia; Arkless-Graham syndrome; Maroteaux-Malamut syndrome; nasal hypoplasia-peripheral dysostosis-mental retardation syndrome; peripheral dysostosis; peripheral dysostosis-nasal hypoplasia-mental retardation (PNM) syndrome
Parent terms: is a intellectual disability; is a dysostosis; is a osteochondrodysplasia
